Organism: Homo sapiens
Source: Rat Genome Database disease ontology annotations
Evidence codes: EXP inferred from experiment; IAGP association of genotype and phenotype

Genes annotated directly (3):
- ATP8B1 (ATPase phospholipid transporting 8B1): EXP from CTD
- ABCB4 (ATP binding cassette subfamily B member 4): EXP from CTD PMID:22184139; IAGP from OMIM; IAGP from ClinVar PMID:11313316; 13 more
- ABCB11 (ATP binding cassette subfamily B member 11): EXP from CTD

Disease: progressive familial intrahepatic cholestasis 3
A progressive familial intrahepatic cholestasis characterized by autosomal recessive inheritance of intrahepatic cholestasis and elevated serum GGT1 activity that has material basis in mutation in the ABCB4 gene on chromosome 7q21.12.
Identifier: DOID:0070223
Synonyms: ABCB4-related intrahepatic cholestasis; low gamma-GT familial intrahepatic cholestasis; MDR3 Deficiency; PFIC3; progressive familial intrahepatic cholestasis 3 (PFIC 3); progressive familial intrahepatic cholestasis 3 (PFIC3)
Parent terms: is a autosomal recessive disease; is a progressive familial intrahepatic cholestasis
